# dipeptidyl-peptidase activity

Organism: Bos taurus
Source: Gene Ontology annotations
Aspect: molecular function
Evidence codes: IBA biological aspect of ancestor; IEA electronic annotation; ISS sequence or structural similarity

Catalysis of the hydrolysis of N-terminal dipeptides from a polypeptide chain.

Genes annotated directly (4):
- FAP (fibroblast activation protein alpha): enables, IEA; ISS; IBA
- DPP4 (dipeptidyl peptidase 4): enables, IEA; ISS; IBA
- DPP8 (dipeptidyl peptidase 8): enables, IEA; IBA
- CTSC (cathepsin C): enables, IEA; ISS

Genes annotated directly: enables, IEA (4):
- DPP3 (dipeptidyl peptidase 3)
- DPP7 (dipeptidyl peptidase 7)
- DPP9 (dipeptidyl peptidase 9)
- PREP (prolyl endopeptidase)

Shown not to apply (1):
- DPP6 (dipeptidyl peptidase like 6): enables, ISS

Identifier: GO:0008239
Parent terms: is a exopeptidase activity
